Disease: placental abruption
Species: Homo sapiens
Database: Alliance of Genome Resources disease annotations
Description: A placenta disease that is characterized by separation of the placental lining from the uterus of the mother.
Identifier: DOID:9667
Synonyms: abruptio placenta; abruptio placentae; placental abruptions
Parent terms: is a placenta disease; is a Obstetric Labor Complications
Evidence codes: IDA direct assay

Associated genes (1):
- PROC (protein C, inactivator of coagulation factors Va and VIIIa): implicated, IDA PMID:9855597
